Down Syndrome
Homo sapiens, DisGeNET, curated associations

UMLS: C0013080
Class: Disease or Syndrome

Associated genes (19):
- RCAN1 (regulator of calcineurin 1): score 0.40; CTD; 1 papers
- GATA1 (GATA binding protein 1): score 0.40; CTD; 0 papers
- MTHFR (methylenetetrahydrofolate reductase): score 0.40; CTD; 4 papers
- S100B (S100 calcium binding protein B): score 0.40; CTD; 1 papers
- SLC19A1 (solute carrier family 19 member 1): score 0.40; CTD; 2 papers
- SOD1 (superoxide dismutase 1): score 0.40; CTD; 1 papers
- MIR155 (microRNA 155): score 0.40; CTD; 1 papers
- DCR (Down syndrome chromosome region): score 0.36; CTD; 0 papers
- MIR802 (microRNA 802): score 0.34; CTD; 1 papers
- PRDX2 (peroxiredoxin 2): score 0.33; CTD; 1 papers
- MIR125B2 (microRNA 125b-2): score 0.32; CTD; 1 papers
- MIR99A (microRNA 99a): score 0.32; CTD; 1 papers
- CXCL8 (C-X-C motif chemokine ligand 8): score 0.31; CTD; 1 papers
- VIP (vasoactive intestinal peptide): score 0.31; CTD; 1 papers
- PRDX6 (peroxiredoxin 6): score 0.31; CTD; 1 papers
- CALCA (calcitonin related polypeptide alpha): score 0.30; CTD; 1 papers
- GSTM2 (glutathione S-transferase mu 2): score 0.30; CTD; 1 papers
- NTF3 (neurotrophin 3): score 0.30; CTD; 1 papers
- MIRLET7C (microRNA let-7c): score 0.30; CTD; 1 papers
